Organism: Xenopus tropicalis
Source: Alliance of Genome Resources disease annotations
Evidence codes: IEA electronic annotation

Associated genes (1):
- pgbd5 (piggyBac transposable element derived 5): implicated via orthology, IEA based on PGBD5 (Hsa)

Disease: neurodevelopmental disorder with seizures, hypotonia, and variable spasticity
An autosomal recessive intellectual developmental disorder characterized by global developmental delay with limited or no speech, intellectual disability, ataxia-dystonia, and epilepsy that has material basis in homozygous mutation in the PGBD5 gene on chromosome 1q42.
Identifier: DOID:0070696
Synonyms: NEDSHS
Parent terms: is a autosomal recessive intellectual developmental disorder; is a epilepsy; is a Muscle Hypotonia; is a Muscle Spasticity
